Organism: Mus musculus
Source: Gene Ontology annotations
Aspect: molecular function
Evidence codes: IDA direct assay; IEA electronic annotation; IPI physical interaction; ISO sequence orthology; ISS sequence or structural similarity

Genes annotated directly (10):
- Agrn (agrin): enables, ISS; ISO
- Clasp1 (CLIP associating protein 1): enables, ISO
- Clasp2 (CLIP associating protein 2): enables, ISO
- Dag1: enables, IPI with Dag1 PMID:14622018
- Fkrp (fukutin related protein): enables, IDA PMID:17452335
- Hspg2 (perlecan (heparan sulfate proteoglycan 2)): enables, IDA PMID:10022829
- Large2 (LARGE xylosyl- and glucuronyltransferase 2): enables, IDA PMID:25138275
- Plec (plectin): enables, IDA (occurs in Schwann cell; occurs in cytoplasm) PMID:23836526
- Snta1 (syntrophin, acidic 1): enables, IDA PMID:16475793
- Vcl (vinculin): enables, ISO

Genes annotated directly: enables, IEA; ISO (4):
Agr2, Agr3, Dmd, Map2

GO term: dystroglycan binding
Binding to dystroglycan, a glycoprotein found in non-muscle tissues as well as in muscle tissues, often in association with dystrophin. The native dystroglycan cleaved into two non-covalently associated subunits, alpha (N-terminal) and beta (C-terminal).
Identifier: GO:0002162
Parent terms: is a protein binding
